Organism: Homo sapiens
Source: Harmonizome dataset DisGeNET Gene-Disease Associations
Set type: disease
Association: gene-disease associations curated from genetic association studies
Measurement: genetic association by data aggregation from genome-wide association and other genetic association studies

Genes (27):
- AHI1 (Abelson helper integration site 1)
- ARL13B (ARF like GTPase 13B)
- ARL3 (ARF like GTPase 3)
- ARMC9 (armadillo repeat containing 9)
- B9D1 (B9 domain containing 1)
- CC2D2A (coiled-coil and C2 domain containing 2A)
- CEP104 (centrosomal protein 104)
- CEP120 (centrosomal protein 120)
- CEP290 (centrosomal protein 290)
- CEP41 (centrosomal protein 41)
- CPLANE1 (ciliogenesis and planar polarity effector complex subunit 1)
- CSPP1 (centrosome and spindle pole associated protein 1)
- HYLS1 (HYLS1 centriolar and ciliogenesis associated)
- IFT140 (intraflagellar transport 140)
- INPP5E (inositol polyphosphate-5-phosphatase E)
- KATNIP (katanin interacting protein)
- KIAA0586 (KIAA0586)
- MICALL2 (MICAL like 2)
- MKS1 (MKS transition zone complex subunit 1)
- PIBF1 (progesterone immunomodulatory binding factor 1)
- SLC30A7 (solute carrier family 30 member 7)
- TCTN1 (tectonic family member 1)
- TCTN2 (tectonic family member 2)
- TMEM237 (transmembrane protein 237)
- TMEM67 (transmembrane protein 67)
- TRIM37 (tripartite motif containing 37)
- ZIC1 (Zic family zinc finger 1)

Gene set: Joubert Syndrom
Link: https://www.disgenet.org/browser/0/1/0/C4274118
